# regulation of fatty acid beta-oxidation

Organism: Xenopus tropicalis
Source: Gene Ontology annotations
Aspect: biological process
Evidence codes: IBA biological aspect of ancestor

Any process that modulates the frequency, rate or extent of fatty acid bbeta-oxidation.

Genes annotated directly (1):
- tysnd1 (trypsin like peroxisomal matrix peptidase 1): involved in, IBA

Further genes annotated to more specific terms (1):
- etfbkmt (electron transfer flavoprotein subunit beta lysine methyltransferase)

Identifier: GO:0031998
Parent terms: is a regulation of fatty acid oxidation; is a regulation of lipid catabolic process
Regulates: regulates fatty acid beta-oxidation
Child terms with annotated genes: negative regulation of fatty acid beta-oxidation (1)
